Organism: Danio rerio
Source: Gene Ontology annotations
Aspect: biological process
Evidence codes: IMP mutant phenotype

Genes annotated directly (1):
- dazl (deleted in azoospermia like): acts upstream of or within, IMP PMID:33722898

GO term: germ-line cyst formation
Formation of a group of interconnected cells derived from a single gonial founder cell.
Identifier: GO:0048134
Synonyms: germline cyst formation
Parent terms: is a cell population proliferation; part of germ cell development
